# Floppy

Organism: Homo sapiens
Source: Harmonizome dataset DisGeNET Gene-Phenotype Associations
Set type: phenotype
Association: gene-phenotype associations curated from genetic association studies
Measurement: genetic association by data aggregation from genome-wide association and other genetic association studies

Genes (7):
- FLNA (filamin A)
- TIMP1 (TIMP metallopeptidase inhibitor 1)
- TGFB1 (transforming growth factor beta 1)
- OMP (olfactory marker protein)
- SLC16A2 (solute carrier family 16 member 2)
- CCN2 (cellular communication network factor 2)
- SMAD2 (SMAD family member 2)

Link: https://www.disgenet.org/browser/0/1/0/C0857516
